lipophagy
Saccharomyces cerevisiae S288C, Gene Ontology annotations

The selective degradation of lipid droplets by macroautophagy.

Identifier: GO:0061724
Parent terms: is a macroautophagy
Aspect: biological process
Evidence codes: IMP mutant phenotype

Genes annotated directly (3):
- LDO16 (Ldo16p): involved in, IMP PMID:38354739
- LDO45 (Ldo45p): involved in, IMP PMID:38354739
- VAC8 (protein anchor VAC8): involved in, IMP PMID:38354739
